Compound: CID-1067700
Species: Homo sapiens
Database: Probes & Drugs

Targets (8):
- AMPC: biochemical pActivity 4.05
- RAB2A (RAB2A, member RAS oncogene family): biochemical pActivity 7.7
- PLA2G1B (phospholipase A2 group IB): biochemical pActivity 4.88
- MAPT (microtubule associated protein tau): biochemical pActivity 5.0
- RAB7A (RAB7A, member RAS oncogene family): biochemical pActivity 7.52
- GAA (alpha glucosidase): biochemical pActivity 4.5
- CDC42 (cell division cycle 42): biochemical pActivity 7.7
- ALDH1A1 (aldehyde dehydrogenase 1 family member A1): biochemical pActivity 4.65
